GO term: embryonic hindgut morphogenesis
Species: Drosophila melanogaster
Database: Gene Ontology annotations
Description: The process in which the anatomical structures of the hindgut are generated and organized, during the embryonic phase.
Identifier: GO:0048619
Parent terms: is a embryonic morphogenesis; part of hindgut morphogenesis
Child terms with annotated genes: Malpighian tubule morphogenesis (43)
Aspect: biological process
Evidence codes: IBA biological aspect of ancestor; IMP mutant phenotype

Genes annotated directly (8):
- bowl (brother of odd with entrails limited): involved in, IMP PMID:11784087; IMP PMID:14568103; IBA
- dpp (decapentaplegic): involved in, IMP PMID:11231061
- drm (drumstick): involved in, IMP PMID:11784087; IMP PMID:12117814; IMP PMID:14568103
- lin (lines): involved in, IMP PMID:11784087; IMP PMID:14568103
- odd (odd skipped): involved in, IBA
- Smurf (SMAD specific E3 ubiquitin protein ligase): involved in, IMP PMID:11703946
- sob (sister of odd and bowl): involved in, IBA
- tnc (tenectin): involved in, IMP PMID:22876194

Further genes annotated to more specific terms (41):
ac, ase, barr, byn, cad, crb, crn, ct, cv-c, Dad, ecd, EcR, Egfr, fand, fkh, kkv, Kr, l(1)sc, N, pbl, pim, pnt, put, Pvf1, Pvr,
raw, rho, Rho1, rib, S, shn, sna, SPARC, spi, svp, thr, trh, twi, vkg, wg, zip
